Organism: Drosophila melanogaster
Source: Gene Ontology annotations
Aspect: molecular function
Further genes annotated only to more specific terms: 454
Evidence codes: IBA biological aspect of ancestor; IEA electronic annotation

Genes annotated directly (1):
- Fitm (Fat storage inducing transmembrane protein): enables, IBA

Genes annotated directly: enables, IEA (8):
- CG10194 (uncharacterized protein)
- Rtel1 (Regulator of telomere elongation helicase 1)
- Xpd (Xeroderma pigmentosum D)
- CG11403 (uncharacterized protein)
- CG10195 (uncharacterized protein)
- CG18094 (uncharacterized protein)
- CG42813 (uncharacterized protein)
- CG42814 (uncharacterized protein)

GO term: hydrolase activity, acting on acid anhydrides, in phosphorus-containing anhydrides
Catalysis of the hydrolysis of any acid anhydride which contains phosphorus.
Identifier: GO:0016818
Parent terms: is a hydrolase activity, acting on acid anhydrides
Child terms with annotated genes: pyrophosphatase activity (462); RNA NAD+-cap (NAD+-forming) hydrolase activity (1)
